Phenotype: shmoo formation: decreased rate
Species: Saccharomyces cerevisiae S288C
Database: Saccharomyces Genome Database phenotype annotations
Description: An alteration of morphology such that the cell has a mating projection, formed in response to mating pheromone by cells of Saccharomyces and other fungi with similar life cycles. Named after the Al Capp cartoon character, whose shape it resembles.

Genes whose perturbation gives this phenotype (1):
- CSI1 (Csi1p): null, classical genetics PMID:12446563
